Gene list: PI(18:1(11Z)/20:3(5Z,8Z,11Z))
Species: Homo sapiens
Database: Harmonizome dataset HMDB Metabolites of Enzymes
Link: http://www.hmdb.ca/metabolites/HMDB09830
Set type: metabolite
Association: protein-metabolite associations by manual literature curation
Measurement: association by literature curation

Genes (80):
ACAP1, ASAP1, ATP10A, ATP10B, ATP10D, ATP11A, ATP11B, ATP11C, ATP8A1, ATP8A2, ATP8B1, ATP8B2, ATP8B3, ATP8B4, ATP9A, CAVIN2, INPP5D, INPPL1, PIGA, PIGB, PIGC, PIGF, PIGG, PIGH, PIGL,
PIGM, PIGN, PIGO, PIGQ, PIGS, PIGT, PIGU, PIGV, PIGW, PIGX, PIGY, PIGZ, PIK3C3, PIK3CA, PIK3CB, PIK3CD, PIK3CG, PIP4P1, PIP4P2, PISD, PITPNA, PITPNB, PITPNC1, PITPNM1, PITPNM2,
PITPNM3, PLA1A, PLCB1, PLCB2, PLCB3, PLCB4, PLCD1, PLCD3, PLCD4, PLCE1, PLCG1, PLCG2, PLCH1, PLCH2, PLCXD1, PLCXD2, PLCXD3, PLCZ1, PLEKHA8, PLSCR1, PLSCR2, PLSCR3, PLSCR4, PLSCR5, PLTP,
PREX1, PTDSS1, PTDSS2, PTEN, TPTE2
